# mRNA_REST_21632747

Organism: Homo sapiens
Source: Harmonizome dataset ESCAPE Omics Signatures of Genes and Proteins for Stem Cells
Set type: PubMedID
Association: gene-PubMedID associations by PubMedID of publication reporting gene signature
Measurement: association by data aggregation

Positive association (203):
ACSL6, ADCY2, AIF1L, ANKRD13B, ANKRD6, AP1M2, AP3D1, APPL1, ARMC8, BCKDK, BEX2, BPNT1, BRF1, BRMS1L, BRWD1, C11orf87, CBARP, CCDC127, CCDC159, CCL3, CCNC, CDC23, CDK5R1, CELSR3, CERT1,
CHGA, CLEC16A, CNOT7, COL6A1, COXFA4L3, CPLX1, CPSF6, CRMP1, CTDSP1, CTTNBP2NL, CYB5R5, DAGLB, DCTD, DDAH1, DDX25, DGAT2, DGCR8, DIRAS1, DNAJB12, DOLK, DPYSL4, DUSP6, EGR1, EHD1, EIF5,
ELANE, EPC1, ERCC6L2, ERMARD, ESRP1, EXOC3L1, EXTL2, FBLIM1, FGD2, FGFBP1, FOXA3, FRAT1, FUBP3, GABRB3, GABRD, GALNT1, GALNT9, GDAP1L1, GNPTG, GPATCH2, GPHN, GPRIN1, GPX2, GRIP1, HMGN3,
HORMAD2, HR, HSD17B7, INPP5F, IPO13, ISL1, ITPR1, KAT6B, KIAA0319L, KLC1, LANCL2, LDAH, LDHC, LETMD1, LIFR, LPAR6, LRP11, LXN, MAD1L1, MANBA, MAP2, MAP3K11, MAPK8IP1, MAPK8IP2, MAST2,
MCOLN3, MED23, MGLL, MIA2, MLKL, MNMIP1, MTMR12, MUC1, NABP2, NCSTN, NKAPD1, NLRP4, NOA1, NPRL3, NPTX2, NRIP3, NSF, NUDT10, NXPE4, OGT, OS9, PCLO, PDE4DIP, PDK1, PES1,
PGAP6, PHF11, PHF7, PHOSPHO2, PI4KB, PIGN, PPM1E, PPP1R26, PPP3R1, PREX2, PRICKLE1, PTPRK, PTS, PUS3, RAB39A, RAD9B, RASGEF1C, RASSF5, RBM15, RELL2, RGS17, RGS7, RHBDD2, RIC3, RIMS2,
RIN2, RNF41, RPS6KA5, RTL6, RUNDC3A, SCG5, SEC16A, SEPTIN10, SEZ6, SGCB, SH3RF1, SIRT1, SLC12A2, SLC23A3, SLC25A20, SLF2, SMPD3, SNCA, SOHLH1, STK4, STX1A, STX5, SULF1, SYN1, SYP,
SYT4, TAB3, TBC1D25, TGFB1I1, THSD1, TLK2, TMEM125, TMEM198, TMEM92, TMPRSS13, TRAF3IP2, TRAF6, TRAK2, TTC8, TTPAL, TULP4, TXLNG, UBE3C, UBLCP1, VGF, VPS53, VSTM2L, ZBTB22, ZFC3H1, ZMPSTE24,
ZSCAN20, ZSWIM4, ZW10

Negative association (95):
- GDF15 (growth differentiation factor 15)
- ANP32A (acidic nuclear phosphoprotein 32 family member A)
- PITX2 (paired like homeodomain 2)
- USF2 (upstream transcription factor 2, c-fos interacting)
- GZMM (granzyme M)
- MDK (midkine)
- TBX1 (T-box transcription factor 1)
- SDF4 (stromal cell derived factor 4)
- GBA1 (glucosylceramidase beta 1)
- FGF8 (fibroblast growth factor 8)
- ARC (activity regulated cytoskeleton associated protein)
- PNPLA1 (patatin like domain 1, omega-hydroxyceramide transacylase)
- YBX2 (Y-box binding protein 2)
- SCD (stearoyl-CoA desaturase)
- OR10A3 (olfactory receptor family 10 subfamily A member 3)
- ADAMTS1 (ADAM metallopeptidase with thrombospondin type 1 motif 1)
- GRIN1 (glutamate ionotropic receptor NMDA type subunit 1)
- ABHD14B (abhydrolase domain containing 14B)
- CDKN1C (cyclin dependent kinase inhibitor 1C)
- PHOX2A (paired like homeobox 2A)
- NUPR1 (nuclear protein 1, transcriptional regulator)
- HSF4 (heat shock transcription factor 4)
- SFRP1 (secreted frizzled related protein 1)
- ATP1B2 (ATPase Na+/K+ transporting subunit beta 2)
- CD68 (CD68 molecule)
- C16orf78 (chromosome 16 open reading frame 78)
- DDIT4 (DNA damage inducible transcript 4)
- RNF128 (ring finger protein 128)
- ENO2 (enolase 2)
- SV2A (synaptic vesicle glycoprotein 2A)
- H4C14 (H4 clustered histone 14)
- H1-1 (H1.1 linker histone, cluster member)
- TPD52L1 (TPD52 like 1)
- ZMYND10 (zinc finger MYND-type containing 10)
- MPP3 (MAGUK p55 scaffold protein 3)
- FCER1G (Fc epsilon receptor Ig)
- SLCO4A1 (solute carrier organic anion transporter family member 4A1)
- CORT (cortistatin)
- COBL (cordon-bleu WH2 repeat protein)
- HDLBP (high density lipoprotein binding protein)
- DPEP3 (dipeptidase 3)
- GNG13 (G protein subunit gamma 13)
- MOCOS (molybdenum cofactor sulfurase)
- HRG (histidine rich glycoprotein)
- FGF4 (fibroblast growth factor 4)
- IGSF9B (immunoglobulin superfamily member 9B)
- RRAS (RAS related)
- IL23A (interleukin 23 subunit alpha)
- H2BC15 (H2B clustered histone 15)
- GM2A (ganglioside GM2 activator)
- H3C1 (H3 clustered histone 1)
- CAMKK1 (calcium/calmodulin dependent protein kinase kinase 1)
- LRRFIP1 (LRR binding FLII interacting protein 1)
- KCTD4 (potassium channel tetramerization domain containing 4)
- ADCY6 (adenylate cyclase 6)
- USP11 (ubiquitin specific peptidase 11)
- CAPN8 (calpain 8)
- LTBP3 (latent transforming growth factor beta binding protein 3)
- IFI30 (IFI30 lysosomal thiol reductase)
- SLC3A2 (solute carrier family 3 member 2)
- IGFBP4 (insulin like growth factor binding protein 4)
- DDIT3 (DNA damage inducible transcript 3)
- FAS (Fas cell surface death receptor)
- SLC17A7 (solute carrier family 17 member 7)
- DPM3 (dolichyl-phosphate mannosyltransferase subunit 3, regulatory)
- GNMT (glycine N-methyltransferase)
- SHMT2 (serine hydroxymethyltransferase 2)
- FBXO28 (F-box protein 28)
- S100A13 (S100 calcium binding protein A13)
- STRA13
- CLEC3B (C-type lectin domain family 3 member B)
- NES (nestin)
- AIRE (autoimmune regulator)
- SNORA65 (small nucleolar RNA, H/ACA box 65)
- BCAT2 (branched chain amino acid transaminase 2)
- FIP1L1 (factor interacting with PAPOLA and CPSF1)
- SYNGR1 (synaptogyrin 1)
- CAMK2N1 (calcium/calmodulin dependent protein kinase II inhibitor 1)
- NEU1 (neuraminidase 1)
- LPL (lipoprotein lipase)
- H2BC14 (H2B clustered histone 14)
- PCOLCE (procollagen C-endopeptidase enhancer)
- CCDC68 (coiled-coil domain containing 68)
- ADSS1 (adenylosuccinate synthase 1)
- FUCA1 (alpha-L-fucosidase 1)
- NXPH4 (neurexophilin 4)
- TIA1 (TIA1 cytotoxic granule associated RNA binding protein)
- MID1 (midline 1)
- HCAR1 (hydroxycarboxylic acid receptor 1)
- PRTN3 (proteinase 3)
- SCX (scleraxis bHLH transcription factor)
- BMF (Bcl2 modifying factor)
- SLC35A5 (solute carrier family 35 member A5)
- ATP6V1G2 (ATPase H+ transporting V1 subunit G2)
- AHNAK (AHNAK nucleoprotein)

Study: PMID:21632747
